microRNA set: acetylcholine receptor signaling pathway (GO:0095500)
Species: Homo sapiens
Database: miEAA, GO Annotations indirect mature

microRNAs (86):
hsa-miR-1277-5p, hsa-miR-1291, hsa-miR-1321, hsa-miR-137-3p, hsa-miR-148a-5p, hsa-miR-185-5p, hsa-miR-190a-3p, hsa-miR-204-5p, hsa-miR-211-5p, hsa-miR-219a-5p, hsa-miR-2467-3p, hsa-miR-25-5p, hsa-miR-296-3p, hsa-miR-30c-1-3p, hsa-miR-30c-2-3p, hsa-miR-3188, hsa-miR-3192-5p, hsa-miR-335-5p, hsa-miR-339-5p, hsa-miR-371a-5p, hsa-miR-371b-5p, hsa-miR-372-5p, hsa-miR-373-5p, hsa-miR-3973, hsa-miR-423-3p,
hsa-miR-4270, hsa-miR-4292, hsa-miR-4306, hsa-miR-4311, hsa-miR-4428, hsa-miR-4441, hsa-miR-4445-5p, hsa-miR-4446-5p, hsa-miR-4487, hsa-miR-4510, hsa-miR-4522, hsa-miR-4524a-3p, hsa-miR-4524b-3p, hsa-miR-4643, hsa-miR-4644, hsa-miR-4659a-5p, hsa-miR-4659b-5p, hsa-miR-466, hsa-miR-4728-3p, hsa-miR-4730, hsa-miR-4739, hsa-miR-4755-5p, hsa-miR-4756-5p, hsa-miR-4776-3p, hsa-miR-4782-3p,
hsa-miR-4789-3p, hsa-miR-4789-5p, hsa-miR-5006-3p, hsa-miR-5011-5p, hsa-miR-508-3p, hsa-miR-5088-3p, hsa-miR-514b-5p, hsa-miR-5186, hsa-miR-5197-3p, hsa-miR-520g-3p, hsa-miR-520h, hsa-miR-5590-5p, hsa-miR-5739, hsa-miR-6079, hsa-miR-6127, hsa-miR-6129, hsa-miR-6130, hsa-miR-6133, hsa-miR-616-5p, hsa-miR-623, hsa-miR-642b-5p, hsa-miR-670-5p, hsa-miR-6731-5p, hsa-miR-6754-5p, hsa-miR-6758-5p,
hsa-miR-6760-5p, hsa-miR-6766-3p, hsa-miR-6775-3p, hsa-miR-6788-5p, hsa-miR-6791-5p, hsa-miR-6856-5p, hsa-miR-6873-5p, hsa-miR-6878-5p, hsa-miR-6888-5p, hsa-miR-8075, hsa-miR-8085
